histone isonicotinyllysine deisonicotinylase activity
Canis lupus familiaris, Gene Ontology annotations

Catalysis of the reaction: N(6)-isonicotinyl-L-lysyl-[protein] + H2O = isonicotinate + L-lysyl-[protein].

Identifier: GO:0140229
Parent terms: is a histone modifying activity
Aspect: molecular function
Evidence codes: IEA electronic annotation

Genes annotated directly (1):
- HDAC3 (histone deacetylase 3): enables, IEA
